Gene set: actin cytoskeleton organization (GO:0030036)
Species: Danio rerio
Database: FishEnrichr library GO Biological Process GeneRIF Predicted zscore
Set type: genes predicted for the term from their co-expression with genes already linked to it

Genes (84):
- adgra2 (adhesion G protein-coupled receptor A2)
- ahr2 (aryl hydrocarbon receptor 2)
- akt2 (AKT serine/threonine kinase 2)
- apoa4b.1 (apolipoprotein A4 b, tandem duplicate 1)
- cav1 (caveolin 1)
- cavin1b (caveolae associated protein 1b)
- cd2ap (CD2 associated protein)
- cdh2 (cadherin 2, type 1, N-cadherin (neuronal))
- cdh5 (cadherin 5)
- cdon (cell adhesion associated, oncogene regulated)
- col12a1a (collagen, type XII, alpha 1a)
- col12a1b (collagen, type XII, alpha 1b)
- col18a1a (collagen type XVIII alpha 1 chain a)
- col1a1a (collagen, type I, alpha 1a)
- col1a1b (collagen, type I, alpha 1b)
- col2a1b (collagen, type II, alpha 1b)
- col4a5 (collagen type IV alpha 5 chain)
- col4a6 (collagen, type IV, alpha 6)
- creb3l2 (cAMP responsive element binding protein 3 like 2)
- cyp3a65 (cytochrome P450, family 3, subfamily A, polypeptide 65)
- dmd (dystrophin)
- dtnba (dystrobrevin, beta a)
- dusp6 (dual specificity phosphatase 6)
- erbb2 (erb-b2 receptor tyrosine kinase 2)
- erbb3a (erb-b2 receptor tyrosine kinase 3a)
- erbb3b (erb-b2 receptor tyrosine kinase 3b)
- fbn3 (fibrillin 3)
- fgfr2 (fibroblast growth factor receptor 2)
- foxo4 (forkhead box O4)
- fzd2 (frizzled class receptor 2)
- gamt (guanidinoacetate N-methyltransferase)
- gna12a (G protein subunit alpha 12a)
- hspg2 (heparan sulfate proteoglycan 2)
- igf2b (insulin like growth factor 2b)
- il6st (interleukin 6 cytokine family signal transduce)
- inppl1a (inositol polyphosphate phosphatase like 1a)
- itgb1a (integrin subunit beta 1a)
- jam3b (junctional adhesion molecule 3b)
- jupa (junction plakoglobin a)
- kdr (kinase insert domain receptor (a type III receptor tyrosine kinase))
- kitlga (kit ligand a)
- ldb3a (LIM domain binding 3a)
- lrp5 (low density lipoprotein receptor-related protein 5)
- lrrk2 (leucine-rich repeat kinase 2)
- ltbp3 (latent transforming growth factor beta binding protein 3)
- lum (lumican)
- macf1a (microtubule actin crosslinking factor 1a)
- mef2ca (myocyte enhancer factor 2ca)
- meis1b (Meis homeobox 1 b)
- mmp14a (matrix metallopeptidase 14a (membrane-inserted))
- mmp14b (matrix metallopeptidase 14b (membrane-inserted))
- mmp15b (matrix metallopeptidase 15b)
- mmp2 (matrix metallopeptidase 2)
- msrb3 (methionine sulfoxide reductase B3)
- myh10 (myosin, heavy chain 10, non-muscle)
- myo18aa (myosin XVIIIAa)
- myo18ab (myosin XVIIIA b)
- myo1b (myosin IB)
- myo1cb (myosin Ic, paralog b)
- myo5b (myosin VB)
- net1 (neuroepithelial cell transforming 1)
- notch1b (notch receptor 1b)
- pdgfra (platelet-derived growth factor receptor, alpha polypeptide)
- pgk1 (phosphoglycerate kinase 1)
- piezo1 (piezo type mechanosensitive ion channel component 1 (Er blood group))
- plxnb2a.1 (plexin b2a, tandem duplicate 1)
- ppp2r3a (protein phosphatase 2, regulatory subunit B'', alpha)
- rab11a (RAB11a, member RAS oncogene family)
- rock2a (rho-associated, coiled-coil containing protein kinase 2a)
- rpl5a (ribosomal protein L5a)
- sdc2 (syndecan 2)
- slc6a9 (solute carrier family 6 member 9)
- smyhc1 (slow myosin heavy chain 1)
- sox9a (SRY-box transcription factor 9a)
- sptan1 (spectrin alpha, non-erythrocytic 1)
- svep1 (sushi, von Willebrand factor type A, EGF and pentraxin domain containing 1)
- tbx2b (T-box transcription factor 2b)
- tgfb3 (transforming growth factor, beta 3)
- tp53bp2a (tumor protein p53 binding protein, 2a)
- vclb (vinculin b)
- vdac2 (voltage-dependent anion channel 2)
- vgll4b (vestigial-like family member 4b)
- yap1 (Yes1 associated transcriptional regulator)
- zeb1b (zinc finger E-box binding homeobox 1b)
